Organism: Homo sapiens
Source: Harmonizome dataset GO Biological Process Annotations
Set type: biological process
Association: gene-biological process associations from curated gene annotations
Measurement: association by literature curation

Genes (30):
- CALR (calreticulin)
- CAMK2B (calcium/calmodulin dependent protein kinase II beta)
- CDC20 (cell division cycle 20)
- DAZL (deleted in azoospermia like)
- DMRT1 (doublesex and mab-3 related transcription factor 1)
- FBXO43 (F-box protein 43)
- FBXO5 (F-box protein 5)
- FZR1 (fizzy and cell division cycle 20 related 1)
- GPR3 (G protein-coupled receptor 3)
- HORMAD1 (HORMA domain containing 1)
- LIF (LIF interleukin 6 family cytokine)
- MOS (MOS proto-oncogene, serine/threonine kinase)
- MSH2 (mutS homolog 2)
- MSX1 (msh homeobox 1)
- MSX2 (msh homeobox 2)
- NANOS2 (nanos C2HC-type zinc finger 2)
- NPM2 (nucleophosmin/nucleoplasmin 2)
- OSM (oncostatin M)
- PDE3A (phosphodiesterase 3A)
- PIWIL2 (piwi like RNA-mediated gene silencing 2)
- PLCB1 (phospholipase C beta 1)
- PRDM9 (PR/SET domain 9)
- PRKAR1A (protein kinase cAMP-dependent type I regulatory subunit alpha)
- RAD1 (RAD1 checkpoint DNA exonuclease)
- RPS6KA2 (ribosomal protein S6 kinase A2)
- SIRT2 (sirtuin 2)
- UBE2B (ubiquitin conjugating enzyme E2 B)
- WEE2 (WEE2 oocyte meiosis inhibiting kinase)
- WNT4 (Wnt family member 4)
- WNT5A (Wnt family member 5A)

Gene list: regulation of meiosis
Any process that modulates the frequency, rate or extent of meiosis, the process in which the nucleus of a diploid cell divides twice forming four haploid cells, one or more of which usually function as gametes. (Gene Ontology, GO_0040020)
Link: http://amigo.geneontology.org/amigo/term/GO:0040020
